regulation of proteolysis
Saccharomyces cerevisiae S288C, Gene Ontology annotations

Any process that modulates the frequency, rate or extent of the hydrolysis of a peptide bond or bonds within a protein.

Identifier: GO:0030162
Synonyms: regulation of peptidolysis
Parent terms: is a regulation of protein metabolic process
Regulates: regulates proteolysis
Child terms with annotated genes: negative regulation of proteolysis (2); positive regulation of proteolysis (1); regulation of protein processing (1)
Aspect: biological process
Evidence codes: IBA biological aspect of ancestor; IDA direct assay; IMP mutant phenotype

Genes annotated directly (4):
- PBI2 (Pbi2p): involved in, IMP PMID:2015812
- RUB1 (NEDD8 family protein RUB1): involved in, IBA
- TFS1 (Tfs1p): involved in, IDA PMID:9521655; IBA
- YLR179C (uncharacterized protein): involved in, IBA

Further genes annotated to more specific terms (3):
PHB1, PHB2, PSD1
